# protein kinase regulator activity

Organism: Dictyostelium discoideum
Source: Gene Ontology annotations
Aspect: molecular function
Evidence codes: IBA biological aspect of ancestor; IDA direct assay; IEA electronic annotation; IGI genetic interaction; IMP mutant phenotype; TAS traceable author statement

Modulates the activity of a protein kinase, an enzyme which phosphorylates a protein.

Genes annotated directly (20):
- acgA (adenylate cyclase): enables, IMP (has input pkaR; has input 3',5'-cyclic AMP; part of spore germination) PMID:8798577
- calA (hypothetical protein): enables, IDA PMID:6087882
- csnk2b (hypothetical protein): enables, IEA; IBA
- ctxA (actin binding protein): enables, IGI with ctxB (has input erkB; has input pkgB) PMID:22114350; IEA
- ctxB (cortexillin II): enables, IGI with ctxA (has input erkB; has input pkgB) PMID:22114350; IEA
- dagA (PH domain-containing protein): enables, IMP (has input erkB) PMID:9020088
- DDB_G0267588 (hypothetical protein): enables, IDA (has input pkbA; has input pkgB) PMID:24485835
- gbpC (DEP domain-containing protein): enables, IMP (has input mlkA) PMID:16546177
- gpaD (G-protein subunit alpha 4): enables, IMP (has input erkB; part of cellular response to cAMP) PMID:8670837; IMP (has input erkB; part of response to folic acid) PMID:9295311
- gpbA (G protein b): enables, IDA (has input pkgB) PMID:26890004; IDA (has input erkB; part of response to folic acid) PMID:29799847; IMP (has input erkB; part of cellular response to cAMP) PMID:8670837; IMP (has input erkB; part of response to folic acid) PMID:9295311
- grlL (G-protein-coupled receptor family 3 protein 11): enables, IDA (has input erkB; part of response to folic acid) PMID:29799847
- lkb1 (CAMKL family protein kinase): enables, IMP (has input gskA; part of cellular response to cAMP) PMID:22020250
- lst8 (WD40 repeat-containing protein): enables, IMP (has input pkbA; has input pkgB) PMID:20200230
- mekA (MAP kinase kinase): enables, IMP (has input erkA; part of chemotaxis to cAMP) PMID:12062087
- pkaC (PKA family protein kinase): enables, IDA (has input pkbA; has input pkgB; has input tor; part of response to cAMP) PMID:28302905; IMP (has input erkB) PMID:9020088
- pkbA (AKT family protein kinase): enables, TAS PMID:15473840
- rasC (Ras GTPase): enables, IDA (has input erkB) PMID:15878331
- rasD (Ras GTPase): enables, IMP (has input erkB; part of cellular response to cAMP) PMID:8670837
- rasG (Ras GTPase): enables, IDA (has input pikA; has input pikB; part of cellular response to cAMP) PMID:15534002; IDA (has input erkB; part of chemotaxis to folate) PMID:9551080
- rgaA (IQGAP-related protein): enables, IMP (has input erkB) PMID:9020088

Genes annotated directly: enables, IBA (4):
prkag DDB_G0278627 DDB_G0269162 DDB_G0279487

Further genes annotated to more specific terms (54):
DDB_G0271728, cycA, gefA, cdk8, DDB_G0285059, cycB, cycK, carA-1, DDB_G0286347, DDB_G0268010, DDB_G0283625, DDB_G0282851, cycC, DDB_G0274505, psrA, DDB_G0275277, acbA, cks1, mobA, fray2, carA-2, mobC, pdkB, DDB_G0289007, pkaR,
adcC, atg17, pdeD, DDB_G0277391, cycD, gefH, rplp1B, cycL, DDB_G0284307, fray1, DDB_G0302588, adcB, DDB_G0286485, DDB_G0277481, cycH, DDB_G0287381, rplP1, DDB_G0279247, DDB_G0287417, DDB_G0295785, DG1105, gpaC, pdeE, rab1A, mobB,
DDB_G0280425, pikB, pdkA, pikA

Identifier: GO:0019887
Parent terms: is a kinase regulator activity
Child terms with annotated genes: protein kinase inhibitor activity (10); cAMP-dependent protein kinase regulator activity (7); cyclin-dependent protein kinase regulator activity (23); protein kinase activator activity (27)
